Organism: Homo sapiens
Source: Enrichr library Rummagene signatures
Set type: gene sets mined from supplementary tables of open-access papers
Resource: https://rummagene.com/

Labelled down (179):
ADAMTS1, ADGRL3, ADIPOR2, AHNAK, ANKRD37, ANKRD50, ANXA1, ANXA8, ANXA8L1, APOE, ATG2A, ATP6V1E1, ATP7B, AXL, B3GNT5, B4GALNT3, BHLHE40, CA12, CADM1, CAV1, CCBE1, CCR7, CD47, CD63, CDK5,
CDKN1C, CDS1, CERS4, CGA, CGB1, CGB2, CGB3, CGB5, CGB7, CGB8, CHD8, CLN8, CNOT12, COPB1, CSF3R, CSTPP1, CTNNB1, CTSL, CTSV, CUX1, CYP19A1, CYRIA, DAG1, DCTN5, DHRS3,
DHRS7, DLG2, DSC2, DSC3, ERVFRD-1, ESYT2, FAM169A, FBLN1, FHDC1, FOLR1, FOXP1, FREM2, FTL, GATD3, GCN1, GOLGA7, GREM2, GTF2H2, GTF2H2C, GTF2H2C_2, GTF3C1, HIF1A, HMOX1, HPS5, HSPA2,
HSPA5, HSPB1, HSPB8, HYOU1, IFITM2, IFITM3, IGF1R, IL6, IRS1, ISYNA1, ITGA6, JADE1, KCTD3, KRT23, LEPROT, LGALS9, LGALS9B, LGALS9C, LHB, LMOD3, LRPAP1, MAGI1, MAN2A1, MBNL2, MED12L,
MEGF8, MET, MGA, MLEC, MLLT3, MME, MMP14, MUC15, MXD1, MXRA8, NECTIN1, NEDD4L, NFE2L1, NID1, NPL, NR2F2, OAZ2, PEAK1, PFDN5, PGF, PHLDA2, PLK2, PLXDC2, PLXNA1, PLXNA2,
PMEL, POMT1, PPM1N, PRKD3, PRSS23, PSTPIP2, PTPRE, PWP2, QSER1, RAD17, RASGEF1B, S1PR2, SELENOP, SEMA7A, SENP5, SFT2D2, SIKE1, SLC15A2, SLC19A3, SLC20A2, SLC2A14, SLC2A3, SLC35A1, SLC38A1, SLC38A2,
SLC43A2, SMTN, SSR2, STARD4, SULF2, TBC1D2B, TENM3, TKT, TMBIM4, TMEM14A, TMEM41A, TMEM68, TMSB10, TNFRSF10A, TNFRSF10B, TNFRSF10C, TNFRSF10D, TTN, WDR37, WDR53, WIPF3, WLS, ZFP36L1, ZNF486, ZNF506,
ZNF679, ZNF703, ZNF722, ZNF735

Gene list: PMC9528977-supp Gr.276665.122 Supplemental Table S3.xls-T Mural Vs C Mural Down-Down-regulated DEG Between Control And Glucocorticoid Treated Embryos In Mural
Study: PMC9528977
